# Astrocyte, Retina

Organism: Homo sapiens
Source: CellMarker 2.0
Tissue: Retina
Condition: normal

Marker genes (5):
- SPARCL1 (SPARC like 1): experiment (PMID 31653841)
- GLUL (glutamate-ammonia ligase): experiment (PMID 31653841)
- GFAP (glial fibrillary acidic protein): experiment (PMID 31653841)
- CLU (clusterin): experiment (PMID 31653841)
- ΑΡΟΕ: experiment (PMID 31653841)

Cell Ontology: CL:0000127
Papers: Single-cell transcriptomic atlas of the human retina identifies cell types associated with age-related macular degeneration. Nature communications 2019 (PMID 31653841)
